Organism: Mus musculus
Source: TFLink, small- and large-scale evidence (part 1 of 3)

Targets (10602):
Tbce, Tie1, Schip1, Dock11, Epn1, BC049762, Shkbp1, Nudt19, Tmem140, Pawr, Mfap1b, Pax6, Card10, Bcan, Prkcb, Zbtb35, Galnt13, Rps8, Prss50, Swi5, Rab22a, Gpi1, Phf19, Chd7, Pigb,
Mnt, Ankrd17, Zfp101, Shld2, Pnrc2, Ccr3, Coxfa4, Cyp2e1, Strn3, Mcm6, Mettl23, Ubxn2b, Rab11fip3, Ccdc34, Mybl2, Eci3, Sat2, Slc41a1, S100a13, Pias3, Mlycd, Rad51, Pcdhb22, Znrd2, Cdipt,
Znhit6, H2-Eb1, Senp3, Sdc2, Large2, Atp9b, Pdcd11, Arx, Smad2, Ube2m, Prr19, Ndufaf7, Arfgap1, Cdk19, Slc39a3, Pex7, Klrb1c, Map1lc3a, Pdk3, Idi1, Pde7b, Hgh1, Mcm3, Dap, Akt1s1,
Usp39, Cdan1, Pgam5, Jarid2, Corin, Glrx2, Gna14, Zdhhc20, Ttf1, Smg5, Apbb2, Ncaph, Nags, Psma4, Dctn1, Dhx32, Fbxw7, Thtpa, Tln1, Mast1, Atxn7l1, Actr1b, Oser1, Dgkz, Zfp420,
Decr1, Ctu1, Aarsd1, Asap1, Adamts4, Clk2, Ndfip2, Mob1a, Slc39a14, Sectm1b, Ccn4, Atxn2l, Usp37, Calcoco2, Ttll13, Ctif, Qsox1, Rusc1, Sh3yl1, Abcc10, Mxd4, Sdr9c7, Fam204a, Bag4, Lnx1,
Cxxc1, Gm10306, Lefty1, Pnrc1, Sh3bp5l, Exosc7, Odc1, Zfp54, Scamp5, Ing1, Cct3, Cyp17a1, Tgfbrap1, Pter, Tmem182, Cpne9, Nfya, Cmtm7, Atad2, Crtc2, Gpt2, Zfp64, Sel1l3, Cbfb, Sec13,
Srsf6, Dnaja1, Smarcd3, Cd69, Cfap58, Bicd2, Hsf2, Safb2, Gpr107, Mrpl23, Dock1, Sec31b, Commd7, Pip4k2b, Fubp1, Ciao3, Ppp5c, Jak3, Clec4d, Gdpd2, Nprl2, Cript, Cyth2, Ppp6c, Gm9945,
Tbl1x, Zfp444, Mettl3, Pou5f2, Dnmt3a, Flot2, Txndc11, Cerkl, Fgf1, Ubqln4, Nek9, Rarres1, Zfp689, Dmxl1, Nat2, Eml1, Zfp213, Ltbp2, Noa1, Lrrc41, Selenot, Mrps33, Ppp1r9b, Aox4, Dynlt1,
Osbp, Niban2, Ccdc62, Hdhd2, Tomm20l, Ippk, Tlcd3a, Pitpnm1, Ccnt2, Zfp524, Rdh16f1, Dot1l, Sdc3, Arhgef1, Zfp426, Rilpl2, Snrpd2, Palb2, Uggt2, Mdn1, Btf3, Senp6, Chst12, Itpr1, Prpf38b,
Med7, F8a, Ddx21, Pdk4, Rgs1, Dpf1, Etfbkmt, Plek, Setd5, Impa1, Fry, Gm6020, Tarbp1, Trim3, Tardbp, Gstt3, Sgpl1, Antxr2, Yju2b, C5ar1, Fam222a, Prdm16, Sgta, Msh6, Ubac2,
Grm7, Tmem268, Brcc3, Naa25, Ten1, Mob3c, Fmo1, Zfp395, Prr13, Zfp592, Adipoq, Slc39a13, Zfp410, Rrm2, Mpped2, Ddb2, Sesn2, Npm1, Ptprj, Rgs16, Zc3h12c, Gm20390, Mtdh, Stx8, Rbis,
Or9m2, Zgrf1, Hsdl2, Lrp1, Tex261, Metap1, Ciz1, Qprt, Ctc1, Cry1, Vamp1, Ikzf5, Kcnd2, Xxylt1, C1qtnf12, Nek11, Cdkn1a, Enah, Ca7, Arhgap18, Prr5, Harbi1, Top2b, Ints4, Zc3h8,
Rab11fip1, Ocel1, Gm9925, Smim35, Fhip1b, Anapc7, Pex3, Gabbr2, Wnk2, Rft1, Trp53inp2, Zcchc2, Plekhf1, Megf9, Elovl1, Gabarap, Cnih1, Kng2, Kcnq3, Spata31d1e, Larp6, Rpl21, Rpp25l, Rnf121, Rad23b,
Bop1, Itm2c, Rdh14, Wdtc1, Rad9b, Ankrd42, Dusp12, Ubr2, Lrrc42, Get4, Mtrr, Ppp1r7, Fads6, Bri3bp, Gcn1, Gnpda1, Adap2, Sertad2, Fgf6, Thyn1, Pole3, Nde1, Psmd5, Ifi205, Fcf1,
Setd3, Utp14b, Mcm3ap, Echdc3, Rdh7, Tmem86b, Zfp950, Acbd3, Lipa, Il10, Vegfa, Nrf1, Aldh3b1, Ndufa1, Ssmem1, Prkar1b, Mims1, Psmg4, Gadd45a, Ptk2, Rbm4b, Chek1, Cox6b1, Pkib, Rnf44,
Ube2b, Nipsnap3b, Def8, Lrrc74b, Slc2a3, Nrbf2, Zfp143, Dnah2, Nt5e, Heatr6, Tor3a, Chn2, Cand1, Rgs18, Mien1, Srrm1, Bsdc1, Cfap20, Selenoh, Dip2c, Astl, Spef2, Crybb3, Slc30a9, Rxrb,
Nid2, AW554918, Trub1, Socs5, Ankrd55, Igsf6, B4galt7, Ppib, Vwa5b2, Kcna3, Zswim6, Cux1, Ubr4, Gngt2, Ccdc22, Ap3m2, Pdcl, Tmem68, Rpl37a, Six5, Pmm1, Necab3, Sgms1, Mob1b, Tmem71,
Galnt6, Mtf2, Actr8, Nme4, Ubr3, Drg2, Krt16, Cfap45, Iqank1, Vldlr, Klhdc8b, Celf6, Eea1, Tmem177, Slc39a8, Tasor2, Uxt, Sfxn3, Psmb2, Samtor, Csnk2b, Clca4a, Dus2, Cox7c, Tmx3,
Cenpe, Rab36, Atf6b, Parp12, Ubac1, Lpin1, Nkiras2, Larp4b, Tpmt, Cfap126, Ube2l3, Cfap54, U2af1, Rab32, Aldh1a1, Gnb2, Agap1, Orai1, Kcnn4, Clip1, Slc22a12, Bend5, Gm17416, Zfp758, Me3,
Zfp830, Dda1, Eny2, Fxr1, Zfp787, Diaph3, Thumpd1, Poc1b, Khdrbs2, Ift52, Trim68, Spred3, Dclre1c, Adss1, Rpl30, Tgds, Slc25a11, Nog, Top2a, Irf4, Rgl3, Btbd2, Hectd3, Ercc8, Mst1r,
Acot5, Rpl9, Magoh, Sclt1, Necab1, Csf2rb, Atat1, Hnrnpll, Eef1akmt4, Snrpb, Ublcp1, Bet1l, Slc25a16, Uhrf1, Dyrk3, Rbm10, Commd2, Fblim1, Nars1, Eid2b, Hk3, Zfp583, Plagl2, Vps37c, Acvr2a,
Zfp668, Lrrc73, Dhcr7, Bcs1l, Mcee, Shq1, Il6, Nup58, Hddc3, Flii, Cdc42se1, Ninj2, Lix1, Mansc4, Ppp2ca, Rbm7, Pla2g12a, Nr2c2, Ptgr2, Gm28047, Togaram1, Pxn, Ugt3a2, Ddx39a, Fh1,
Tmem53, Pknox2, Pdzd8, Adarb1, Hjurp, Haspin, Tut4, H1f0, Commd1b, Fis1, Rpp21, Ppie, Smim5, Cyp3a59, Ankib1, Mrps16, Scamp4, Tusc1, Adgrg2, Rpl35a, Sh2d4b, Rnmt, Elf5, Rps6ka1, Klhl6,
Gtpbp3, Cd36, Cgrrf1, Dbil5, Rnf214, Slc20a1, Ube2j1, Rfc5, Cfi, AU041133, Pef1, Atf7ip, Smc1b, Ino80e, Gps2, Lhx2, Cfhr1, Cyrib, Tbcel, Hectd4, Cldn34b4, Ero1a, Nap1l4, Nme6, Sinhcaf,
Pdcd7, Stambp, Taf15, Gpn3, Cep112, Ctnnbl1, Tuba1c, Gatc, Sapcd2, Rhob, Msh3, Mup21, Sec23ip, Gga1, Fancc, Ifi204, Tfpt, Polr1has, Dusp14, Ang, Prkaa1, Slc31a2, Cipc, Rpap3, Gm9955,
Rara, Cobll1, Rock2, Lsm4, Rtn4, Ydjc, Csgalnact2, Wapl, Polr1a, Foxa3, Aldh4a1, Mis12, Pdpr, Hacl1, Ighg2c, Atf1, Tmem38b, Aftph, Dclre1a, Pgap1, Dlg2, Ddx18, Asb3, Zfp784, Sc5d,
Cdk6, Aldh1l2, Stab2, Ddhd1, Sec22c, Pogk, Kbtbd3, Usp48, Chic2, Tbc1d31, Zfp367, Abcc3, Zmym1, Mrpl44, U2surp, Nphp1, Acads, Zscan20, Tesc, Mims2, Ankrd45, Ddias, Acot6, Tbck, Cnbp,
Baz1b, Tamalin, Uhrf2, Apol7a, Sphk2, Cib1, Rad18, Slc25a26, Gstm3, Larp4, Ggnbp1, Zfp672, Cdkn2c, Mapkapk5, Tfap2c, Aadac, Otub1, Tmem69, Fbxo2, 4933427D14Rik, Arpp21, Rras, Dennd1a, Dusp11, Exo5,
Pttg1, Slc38a2, Faap24, G6pc3, E030030I06Rik, Zfp790, Rps13, Morc4, Stk38l, Sh3rf2, Ppil4, Tyw5, Lekr1, Cplane1, Dppa3, Plxnb1, Zbtb25, 4930404H24Rik, Nsun6, Pi4ka, Chmp1a, Api5, Cnot1, Mlf2, Nadsyn1,
Pcsk4, Pitrm1, Plxnc1, Tubb4b, Vps45, Angptl4, Bcas3, Mif, Med30, Pura, Spr, Cdkl1, Gm4861, Taf1, Dram1, Ssbp1, Krt84, Spcs2, Cox14, Lrrc63, Nqo2, Selenos, Gstp2, Tzmp1, Ints10,
Dgat1, Prpf40b, Hivep2, Pde4dip, F11, Alcam, Ttc33, Manea, Slc22a7, Sfmbt1, Chst5, Ppp1r12b, Nexn, Cacna2d3, Etaa1, Ireb2, Hnrnpul2, Arhgap22, Ndst1, Stat3, Nrde2, Ccr5, Naa60, Lst1, Cyp2c67,
Zmynd19, Pdik1l, Pusl1, Snx1, Dhx38, Acox1, Mad2l1bp, Dnpep, Kansl2, Cntnap1, Rnf7, Lipn, Emc9, Prpf18, 6430548M08Rik, Ralb, Sarm1, Msmo1, Zmat4, Zfp280b, Pld2, Atl2, Rsad1, Tmt1a, Aagab,
Cd5, S100a11, Rprd1b, Napb, Enkd1, Polr3g, Fkbp1a, Plekha6, Ier3, Pbdc1, Pdgfra, Brme1, Polr2m, Hsd17b7, Ccdc134, Cap1, Taf1c, Slc6a21, Bloc1s2, Coq6, Fzd6, Snf8, Cdyl, Klf15, Fzd1,
Fancl, Eef1g, Bhlhe40, Ctns, Dok1, Dock10, Iqce, Rnps1, Cd81, Rnf19a, Gins3, Slc22a23, Tcp10c, Traf7, Cmss1, Il4i1, Gm20696, Mtss1, Tmtc2, Myo1g, Hmgcs1, Bhlhe41, Mccc1, Lrrc27, Zbtb43,
Nsd3, Slc22a21, Ccsap, Heatr5b, Prorsd1, Abhd5, Scap, Blm, Arl15, Sar1a, Cntnap5a, Eif1b, Rfx7, Btaf1, Zfp959, Virma, E030018B13Rik, Prdx2, A1cf, Brd1, Pcgf2, Ghrl, Ece1, Il3ra, Ino80,
Hint1, Rpl17, Akr1c6, Rpl27, Epb41l5, Fign, Galk2, Tax1bp1, Cep55, Pik3r2, Clpb, Psma3, Phf11b, Thoc1, Slfn2, St7, Psmd3, Disc1, Castor1, Naa50, Entpd1, Pnkp, Jdp2, Cbfa2t2, Cdkl4,
Pdia5, Timmdc1, Nsfl1c, Psmc2, Derl2, Unc5a, Rabep2, Txnrd1, Tbc1d4, Nubp1, Vps13b, Ly9, Nrbp1, Rps29, Ift80, Cpeb3, Dclk2, Hacd3, Akap6, Wbp2, Hccs, Mro, Acat1, Eps8l3, Ppp1r3e,
Rasl11b, Dnmt3l, Trim80, Vim, Gm28305, Kiss1r, Zswim8, C1qb, Cercam, Adam10, Septin11, Copg1, Gas7, Cog7, Tlr13, Brdt, Tmem63b, Dnaaf1, Dcaf13, Prpf40a, Pde8a, Nudc, Nif3l1, Wrn, Pwwp2b,
Ddx11, St13, Clptm1l, Rgs4, Srxn1, Zfp574, Epop, Supt5, Itln1, Daglb, Haus2, Nabp2, Ptrh2, Arhgef10l, Kcnv1, Cpn2, Il1r1, Esco1, Cd82, Polr1b, Cptp, Mmp14, Nat9, Cfap299, Spice1,
Sec61g, Hspa8, Alx1, Gspt1, Hras, Zfand2b, Tctn1, Nat8l, Prep, Blvrb, Pdxdc1, Atg4c, Abt1, Stom, Dpm1, Ccdc85c, Myadml2, Tra2b, Wdr54, Gm49486, Pip4p1, Gemin7, Pitpna, Tmem132a, Vdac1,
Ergic2, Acad8, Kif19a, Eif4e2, Atp1a2, Bhmt, Usp38, Ndufa5, Acsl5, Gm12258, Havcr1, Bcl7a, Tnfaip8l3, Rnf6, Tm4sf19, Atosb, Mta2, Nap1l2, Fbxo22, Tmem125, Pkn1, Tmcc3, Irag1, Trip11, Fev,
Lcmt2, Orc3, Sf3b3, Ntaq1, Dusp5, Plk2, Apool, Hsd17b12, Hsf2bp, Abca12, Tmem217, Hspe1, Mettl14, Btbd7, Setmar, Naga, Hagh, Tepsin, Pskh1, Serpina6, Tmem175, Arhgap21, Bin3, Foxd1, Rab15,
Elp2, Lmnb2, Flywch2, Cyp2u1, Gemin5, Ppl, Tmub2, Fam171a2, Fbxl5, Recql4, Cbarp, Nras, Scamp2, Dhrs9, Carns1, Psmd7, Spg21, Carmil3, Trappc2, Depdc5, Mrps24, Radil, Slc4a10, Amz2, Tk1,
Brd10, Samd12, Fads1, Dnai2, Fzd7, Abce1, Zc3h10, Itih5, Tspan5, Eepd1, Egfl7, Aifm3, Trpt1, Wdfy3, Slc30a3, Mif4gd, Bpnt1, Wdr74, Katna1, Becn1, Omd, Kitl, Hrh3, Ints1, Desi1,
Actb, Fam13b, Cst7, Gtf3c5, Serf1, Rnf13, Rps19, Ehd1, Abcb6, Cttnbp2nl, Shcbp1l, Tomm20, Exosc9, Mink1, Slc71a2, Grwd1, Odf2, Serpina3m, C1qa, Jmjd1c, Coq4, Dnajc14, Ghdc, Igf2bp3, Ggt6,
Braf, P2rx4, Lhpp, Dusp22, Ripk4, Cyp2d26, Rab40b, Pknox1, Drc2, Rps6ka5, Trip12, Tpm4, P4ha2, Gm29427, Hsd3b7, Sfxn4, Rmi2, Zswim9, Fbxl9, Fn1, Lig1, Pelo, Zkscan17, Tm9sf3, Ubfd1,
Dctn5, Psmd12, Cbln1, Rpl13a, Suds3, Gpr19, Hspa4, Nedd4, Pram1, Kiaa1522, Syn3, Timm17a, Usp20, Cbr3, Nudt1, Pfn1, Large1, Elp5, Pilrb2, Fam193a, Lrrc1, Kctd6, Glycam1, Gtpbp6, Wdr4,
Adamtsl5, Dbr1, Arhgap26, Pitx2, Pygl, Mertk, Ebf2, Eif3c, Ccdc93, Tmprss6, Cfap298, Scel, 4930519G04Rik, Lrrc47, Rfx3, Dph6, Pea15a, Phf20l1, Stard13, Gm29609, Slc40a1, Tram2, Stx16, Unc13d, Saxo2,
Prkaa2, Utp4, Per2, Hcfc1, Tmem147, Ofd1, Tceanc, Myef2, Tmem35b, A930033H14Rik, Bag3, Tma7, Mrpl48, Slc4a7, Ttc39a, Snrnp48, Arrdc2, Mcm4, Stk40, Kmt2a, Tlr8, Sco2, Dmac1, Matn2, Fzd5,
Ino80c, Stn1, Tmem51, Col9a1, Lrrc57, Ido2, Il1f9, Prmt5, Tcea2, Gtf2a2, Xrcc3, Fgfr1, Pdk2, Plxnd1, Naa10, Tmem245, Ywhaz, Pcm1, Irf3, Klhdc3, Gorab, Rbm22, Zc3h7a, Ccdc80, Slc5a4b,
Mrps5, Upp1, Zfp292, Ctss, Mdga2, Gm37988, Zdhhc24, Tex2, E2f2, Hnrnpa3, Pogz, BC029722, Dhrs4, Ecd, Ugt2b35, Prc1, Luc7l3, Angel2, Rigi, Elovl2, Ccl24, Ddx6, Tmem242, Abat, Pkig,
Srsf4, Pink1, Gxylt1, Gfra1, Gatad2a, Mrpl35, Ndrg1, Fermt3, Fastkd2, Upk2, Pigf, Commd9, Tmem59, Ngrn, Snx17, E2f5, Ensa, Slc4a3, Depp1, Dusp4, Klhl38, Acnat1, Atp5mg, Gstm5, Igkc,
Mrps28, Iftap, Uspl1, Gls, Map7, Ppwd1, Prpf4, Accs, Vdac3, Habp2, Ralgps1, Rnf149, Myl12a, Grin2c, Ift140, Scarb1, Fam110a, Rabac1, Inpp4a, Amfr, Slc11a2, Stk26, Adat2, Zc3h15, Hsf4,
Adam17, Rgs22, Emc10, Rnf220, Mbd2, Grik5, Pold1, Hps4, Ccdc91, Tmem221, Panx1, Trappc3, Mrps22, Nudt9, Ppp1r26, Dhodh, Dcp1a, Ces1f, Aox2, Prickle1, Tamm41, Ddx39b, Cdk2ap1, Psma2, Pfdn4,
Secisbp2, Pum2, Zfpl1, Ogfrl1, Skic8, Nol3, Prl2c2, Pde4b, Gm5113, Cth, Grhl1, Lipe, Cfap61, Setd7, Gna12, Cyb5r4, Rps6ka4, Rnf125, Spty2d1, Plcb3, Serpine1, L3mbtl2, Rin3, Usp24, Incenp,
Fan1, Rdh11, Rab11b, Tbc1d15, Slc35b3, Cpox, Dynll2, 2610008E11Rik, Muc17, Atf2, Ercc5, Xrcc4, Pdcd4, Taok3, Ap4b1, Evi2a, Naca, Spry2, Zbtb6, Iqcb1, Acot1, Micu3, Spsb3, Iqcc, Golga5,
Zfp943, Slc50a1, Lbx1, St8sia4, E2f1, Tsr2, Zcchc8, Irag2, Zbtb22, G6pdx, Polr3b, Dnajc3, Ubr5, Acsf2, Arhgef28, Sack1f, Fcer1g, Knstrn, Tada2b, Ern1, Ddx25, Bzw2, Vrk3, Aurkaip1, Ovgp1,
Rnf187, Ctla2a, Paqr3, Arfgap2, Dsg2, Chmp6, Phlda3, Pcolce2, Ints13, Rcan3, Serpina3k, Rplp2, Nono, Hspa2, Poln, Il1r2, Dnajc15, Hnrnpl, Cnot10, Slc13a5, Ralgds, Troap, Smim7, Kif4, Mllt10,
Rnf19b, Cadm2, Atp6v1g1, Rpl38, Agxt, Ttll9, Msl2, Hsd3b5, Git1, Ccl6, Zfp36, Ccnq, Oplah, Dmtf1, Cers2, Mapk1ip1l, Vmac, Ripk1, Rab30, Arfip1, Septin4, Enoph1, Cckbr, Dynlt2b, Atg12,
Adipor2, Vps53, Rbm33, Foxk2, Wwp1, Ldb3, Gm28778, Nedd1, Iars2, Vapa, Fuz, Fyttd1, Sh3bgrl2, Yap1, Atg3, Vps13a, Nlrc4, Xpnpep1, Donson, Slc7a11, Smad1, Rpia, Mkrn2os, Tox4, Sun1,
Sdf2l1, Col11a2, Pdpk1, Pappa2, Acot2, Slc17a5, Arl6ip1, Ube2i, Utp15, Nfyb, Arrb2, Zmym3, Glrx, Smarce1, Ccdc51, Arfrp1, Omt2a, Olfml3, Zcrb1, Pdlim1, Wwox, Sdc1, Slc30a1, Marchf8, Ccdc90b,
Txndc15, Fam13a, Lrrc59, Ly6g2, Rexo4, Epo, Comt, H2ac8, Slc38a12, Uba7, Elac2, Ank1, Neurl4, Sulf1, Tfb1m, Yipf5, Ado, Rpain, Mtmr4, Adsl, Bnc2, Tm9sf4, Mst1, Tfcp2, Snx13,
Grid1, Rad54l, Bnc1, Rps3a1, Cfap36, Pdzrn3, Ehhadh, Vcp, Zfp940, Gm29394, Smim26, Gaa, Yme1l1, Scly, Sart3, Eef1akmt3, Mxd3, Tpm3, Zcchc4, Rbbp7, Rfc4, Snap23, Cdc25c, Tmem64, Dbp,
Mnd1, Mt1, Churc1, Acadsb, Cdk8, Elf4, Atad1, Mepce, Gps1, Tfcp2l1, Or5v1, Tfrc, Vcpkmt, Prl2c5, Gdpgp1, Stam2, Nt5m, Upf3b, Spdya, Gm20403, Atg2a, Spns2, Slc1a2, Hyi, Dusp23,
Spag7, Tifa, Ncoa5, Mrps18b, Mrpl17, Gatad1, Zbtb18, Chfr, Cdc23, Ubap1, Arvcf, Ctsd, Zfp995, C2cd5, Lrrc4c, Nelfe, Rap2a, Ehf, Coch, Scyl3, Cep120, Zfp148, Ndufs5, Srf, Snrpd1,
Tob1, Mboat7, Mb21d2, Golga3, Uck2, Homer3, Mrpl55, Fance, Hmga2, Il1rap, Smim10l1, Hyls1, Kansl1l, Pard3b, Fem1b, Mpdu1, Hdgf, Fam168a, Itgav, Actn4, Ptpn3, Klf5, Crlf3, Ier5l, Rptor,
Sgk3, Dlx1, Xpo6, Thrap3, Fez2, Aspscr1, Myo18a, Cep57, Depdc1b, Kif14, Tmx1, Zfp189, Nrdc, Peak1, Ivns1abp, Nphp3, Dyrk1a, Mettl9, Fmn1, Zfp777, Ctbp2, Ubxn8, Hoxb13, Dync1li2, Akr1b8,
Hadhb, S1pr1, Mmadhc, Matn4, Hsd17b10, Atp6v1h, Frmd6, Parp2, Ercc6l, Tomm22, Myl6b, Itga4, Cct5, Npcd, Gatad2b, Ncald, Usp10, Klhl11, Zfp280d, Syne2, Lpcat4, Aff4, Polr2j, Efcab9, Slc4a4,
Camk2g, Zfp110, Trem2, Atrnl1, Usp12, Birc5, Htra2, Tk2, Ndufv2, Itpkc, Ostc, Ppil1, Nudt2, Nrp1, C2, Ctdspl2, Gm26965, Pak2, Polr2d, Zfp398, Ubiad1, Cstf3, Oprm1, Osgepl1, Atp6v1f,
Sbf2, Arrb1, Ppp2r5a, 2210016L21Rik, Nolc1, Magt1, Kcnj9, Ppp1r16b, Fgfr3, Kmt2e, Tspan9, Nr4a1, Trpm3, Sdha, Tprg1l, Tcof1, Snrnp25, Ift20, Numb, Mapkap1, Bysl, Calm3, Gm14403, Nmt1, Traj4,
Rnft1, Exosc2, Col5a2, Slc25a47, Ipo9, Limd2, Creb1, Agl, Iars1, Utp25, Bicdl1, Cd244a, Rhoh, Tollip, Calhm6, A930004D18Rik, Cep131, Nop14, Ciart, Pi16, Abca8a, Gm10382, Pigm, Hpn, Hmcn2,
Gata4, Tasor, Gm20695, Bmal1, Cic, Srms, Rnf216, Alyreffm1, Ndufb2, Yes1, Abca1, Uchl1, Rbp4, Zfp846, Ap5b1, Arhgap42, Zfp825, Slc22a22, Zfp36l2, Thap4, Zfp397, Klhl20, Uchl3, Zfp938, Fastkd5,
Cbx2, Adar, Ift74, 4833439L19Rik, Acap3, Slc6a6, Mdm4, Jmjd6, Med28, Evi2b, F8, Ctdnep1, Trim28, Zfp281, Serpinb12, Tnks, Ccl12, Scp2, Nopchap1, Dnajc5, Arhgap24, Cyb5rl, Snrnp35, Dop1b, Tsc22d4,
Fam234b, Lyve1, Eefsec, Stradb, Chmp3, Mtch2, Wdr26, Hapln4, Mysm1, Mdh2, Cenpi, Mgl2, Drg1, Nrxn2, Chd1, Cby3, Nup214, Casp1, Tecpr1, Rnase6, Ndufc2, Irgq, Tefm, Bsg, Slc39a11,
Tafa3, Ddx51, Foxn3, Als2, Rpl10l, Crcp, Alg2, Bcl11a, Adam6a, Chst15, Pgap2, Aunip, Actg1, Rps20, Mtln, Upf1, Tmem266, Tbc1d1, Psmg2, Tra2a, Plekhg3, Tfeb, Emilin1, Fam199x, Hgd,
Kcnab2, Dennd2a, Bag6, Lipt2, Ptpn23, Cdkn2a, Rpl7a, Kcnab3, H3c1, Pdgfb, Hbs1l, Rubcn, Sh2d6, Gpx1, Wfdc10, Traf6, H2ac18, Naa80, Pold3, Gale, Dvl1, Atp5me, H2ac23, Sucla2, Mtm1,
Cdk5r2, Clcn3, Spata6l, Bud23, Cetn4, Syncrip, Cdk5rap1, Aars1, Kbtbd2, Rab3gap1, Hivep3, Naf1, Son, Ruvbl2, Sumo2, Eif4ebp2, Ankrd46, Prdx6, Noc4l, Leng8, Fermt2, Pbx1, Polr3e, Gpld1, Clpp,
Pard6b, Fam162a, Pomgnt1, Spry1, Dram2, Sh2d1b1, Necap1, Ube3a, Rpl29, Shprh, Pa2g4, Ttll1, Zfp507, Cimap2, Macroh2a1, Plin3, Itgb2, Pphln1, Esyt1, Ralbp1, Ebi3, Tcam1, Polr2g, Atp6v1b2, Spaca6,
Lrtm2, Chmp7, Rsad2, Taldo1, Btbd10, Dusp16, Ddx49, Cd200r4, Mthfr, Exd1, Atf3, Tuba8, S100a4, Cd34, Smpd3, Gramd2a, Nfkb1, Gstt2, Marcksl1, Uqcr10, Prm1, Stau2, Dnase2b, Exosc8, Tnfrsf11b,
Pgs1, Srd5a3, Wnt6, Tet3, Grm1, Casp8, Ndc80, St3gal2, Mrps2, Mospd3, Cpne1, Mterf4, Hps6, Cfd, Nsmce3, Ola1, Tnn, Ackr2, Ppm1a, Syce2, Sar1b, Mrtfa, Uox, Mrpl22, Bnipl,
Eef2, Riok3, Rab29, Sptbn4, Fdxr, Pxmp2, Ppm1d, Airim, Mmab, Raf1, Pkn2, Taco1, Slc23a2, Acsl3, Klhl42, Slc23a1, H2bc18, Aim2, Selenoi, Gm9758, Tubgcp3, Trim16, Clec2d, Laptm5, Exosc1,
Man2c1, Fryl, Faf1, Gpank1, Riox2, Phb2, Trappc10, Wwc2, Ggn, Zbtb2, Htra4, Hilpda, Tent4b, Erfe, Sart1, Vdr, Pikfyve, Ubb, Lcat, Lsm11, Ncapg, Epha1, Ssbp3, Vash2, Lyrm2,
Hus1, Tbc1d14, Aasdh, Cebpa, Eprs1, Tcp1, Abhd17c, Glrx5, Ltbp4, Fam221b, Ppara, Mitf, Olig1, Dap3, Ddx3x, Ndufb8, Tcp11l1, Rab3b, Srsf7, Lgals8, Pdlim5, Cndp2, Top1mt, Msx3, Sp100,
Aip, Btbd1, Tmem50b, 2310022A10Rik, B3gnt9, Mex3c, Irf5, Nsmaf, Saysd1, Anapc4, Elof1, Nomo1, Snx15, Rnf39, Drc11l, Errfi1, Hemk2, Egln3, Nup155, Gcdh, Zbtb34, Chpf, Tmem108, Gprin3, Capns1,
Slc25a23, Pramel12, Slc25a36, Polr3gl, Mob4, Nfe2l1, G2e3, Golim4, Usp5, 1700086D15Rik, Srrd, Dok3, Rpl27a, R3hcc1l, Slc25a40, Bnip2, Selenbp1, Acbd4, Smc5, Tnfrsf21, Chp1, Xylt1, Lamtor2, Stx11, Ghr,
Cpt2, Blvra, Nudt8, Nck1, Mef2a, Klhl17, Cxxc5, Wfdc3, Agap3, Kif18a, Unc50, Eif2b2, F11r, Thbd, Ncapg2, Garnl3, Sin3a, Apoh, Saraf, Tmem42, Arhgef18, Pparg, Zfp106, Scara5, Aatk,
Zmynd12, Lin7c, Tlr6, Rasa4, Nek2, Cmtr2, Ints14, Borcs8, Slc17a9, Fbxw2, Lifr, Eogt, Lect2, Iigp1c, Ccdc43, Fads3, Creb5, Afdn, Ube2f, Prdm9, Tmc6, Fnip2, Klf10, Micos10, Map4k5,
Mex3b, Myd88, Prim1, Ap5s1, Ddx52, Tmem186, Iqcg, Kdm2b, Ptms, Zfand4, Mrps12, Tmem158, Bfar, Traf3, Srp14, Tbc1d22b, Arf4, Pdcd6, Ttc5, Cox5a, Adck5, Cyp20a1, Vezt, Ighg2b, Igfbp1,
Asl, Tjp2, Galc, Pald1, Pck2, Fgl1, 9130230L23Rik, Ap2a2, St3gal3, Cmpk2, Eif5a, Tex9, Frmd4b, Ccno, Ankrd11, Chd6, Irf2bp1, Tnip3, Cwc25, Speg, Aldh1a3, Cyp2w1, Irak3, Hmcn1, Pim3,
Cnot6l, Dkc1, St6galnac3, Nat8f1, Gopc, Fgf8, Camk2n1, Rnf38, Agtrap, Slf1, Akirin1, Gsc2, Mtpn, Agpat4, Nipal3, Glod4, Gm3625, Sub1, Prpf8, Pttg1ip, Magi3, Ccdc157, Zwint, Bet1, Trim8,
Clec4a2, Cox15, Ntn1, Sumf2, Pstpip1, Usp47, Ccdc174, Nap1l1, Nuggc, Vwa8, Smarcc2, Caap1, Fbp1, Prss36, Hgf, Agrn, Sox13, Myh9, Epm2a, Cnpy2, Mgmt, Znrf1, Sft2d1, Neil1, Dynll1,
Serpina10, Ccl3, Csrnp1, Fbxl17, Pip5kl1, Alas1, Nans, Taf6l, Sf1, Ska3, Scrn3, Btbd6, Mprip, Fth1, Ap3m1, Atp2c1, Syngr1, Raver1, Abhd4, Phtf2, Dab2, D16Ertd472e, Ypel4, Nle1, Mafk,
Ccser2, Irf2bpl, Trbv12-1, Cfl2, Mrpl39, Yae1d1, Cpped1, Selenow, Or2n1c, Catsper2, Xrn1, Ppp3ca, Bclaf3, Gm28557, Ppp2r3c, Ablim1, Odad1, Csk, Foxc1, Hspa1a, Rffl, Cebpd, Asb4, Yipf1, Zfp882,
Hip1r, Polr2l, Phb1, Apbb1ip, Mrpl2, Myh10, Tmco6, Katnb1, Rab24, Sptb, Slc25a48, Bcr, Rp2, Nin, Rab28, Dennd11, Gchfr, Plaat3, Acot13, Ankle1, Brca1, Mipep, Ctr9, Slc66a1, Slc35b1,
Cep164, Psmb4, Dgkq, Parg, Zfp740, Ndufaf2, Cks2, Actr2, Fbxo30, Sft2d2, Cog3, Zdhhc17, Nek4, Sbf1, Supt20, Eps15l1, Larp1, Itpka, Trim44, Rbm25, Prkg1, Slc29a1, Ddx54, Isl2, Recql5,
Wbp11, Akap1, Ormdl2, Gcnt2, Lman1, Lgals3bp, Rpl10a, Cpne8, Lrrc2, Med6, Gsta2, Col4a1, Mfsd11, Clba1, N4bp2l1, Nr1h4, Ldlrap1, Copz1, Gm7008, Msn, Smurf2, Zfp146, Slc12a9, Mzt2, P2ry14,
Phldb2, Mesd, Slc38a6, Arhgef10, Ssu72, Sec31a, Apmap, Papola, Slc25a17, Cox17, Angptl3, Alg5, Atad5, Htatsf1, Trp53i13, Cnp, Etnk2, Nfkbil1, Dnal4, Msh4, Fibp, Slc16a3, Nectin1, Rybp, Klhl15,
Zfp516, Slc39a6, Ankrd40, Lrsam1, Cfap210, Ifi209, Pan2, Psmc6, Odad3, Lrrc14, Nsrp1, Stk32a, Mideas, Srrt, Pbx3, Sdhaf3, Evi5l, Tspyl1, Hspa5, Tmem203, Rpa1, Mrgbp, Cdc5l, Clic4, Pemt,
Osbpl11, Caprin1, Fundc1, Nefm, Alad, Abcb8, C1qtnf2, Csf1r, Pcbp3, Tbx19, Dstn, Mmd, Zbtb7b, Yrdc, Slc10a1, Itgal, Izumo4, Ptcd3, Stxbp4, Dsel, Slc25a13, Rpl36a, Ly96, Rab7, Lysmd3,
Grip1, Sh2b2, Klhdc10, Mindy3, Ccnf, Rpf2, Fra10ac1, Pira13, Tango2, Paf1, Zswim7, Lama2, Phtf1, Wnt9b, Crk, Zbtb39, Nfkbia, Zc3h13, Anapc15, Nav2, Eeig1, Olfml2b, Rbm38, Gpr137c, Gm28041,
Or4d10b, Slc52a2, Zfp800, Irak2, Tcea1, Sowahb, Gphn, Wnk1, Pcdhgb5, Rps21, Usp1, Camsap2, Pecr, Ap2b1, Notch1, Emd, Arhgap9, Arf5, Eif4g2, Tulp4, Cd46, Pex10, Aste1, Minpp1, Got2,
Rlbp1, Oas3, Tmem120b, Lmbrd1, Acad12, Adcy1, Fabp5, Cep192, Slc3a2, Zfp595, Lss, Apoa5, Arpc1a, Iqgap3, Fat4, Dcxr, Socs7, Retsat, Esd, Usp19, Tmed3, Zfp36l1, Hba-a1, Fbxo28, Pank1,
Slc4a1ap, Neurod4, Rnf169, Fnbp4, Irx2, Ctnna1, Ttc12, Mtmr9, Htra3, Txn1, Zfp418, Mrpl32, Sorcs3, Tnrc6c, Selenok, Mri1, Pkp4, Mc3r, Ddr1, Cage1, Prkab2, Akr1c13, Spata31e2, Ginm1, Rap1gap,
Rpl12, Pfas, Rsl1d1, Isy1, Zfp715, S100a8, Rph3al, Cryl1, Ptpn6, Uba1, Kpna4, Fam98a, Dennd1c, Hectd2, Slc45a4, Kpnb1, Slc9a1, Phyh, Phldb3, Chrm3, Rab31, Ugdh, Cstf2t, Azin1, Rc3h2,
Cyp4v3, Spdye4b, E4f1, Foxf2, Kcnb1, Fbxo6, Mthfsd, Psmb5, Apc2, Colgalt1, Hspbp1, Ms4a4a, Ccdc88b, Myl2, Grik3, Ccdc15, Pet100, Sestd1, Alg1, Rps27l, Jpt2, Suv39h1, Rhbdf2, Atf4, Mto1,
Ehd4, Fuom, Mnmip1, Purb, Limch1, Bcl9l, Cox4i1, Igsf8, Zbp1, Capn10, Eif4a1, Dnajb2, Gtpbp8, Col7a1, D17H6S53E, Tubgcp6, Ndufa9, Gtf2e2, Vapb, A930003A15Rik, Letmd1, Nagk, Gfer, Eif4g3, Ccdc13,
Cdc40, Stxbp2, Cdkal1, Prdx3, Brd7, Mical2, Pomk, Adgrf4, Cops2, Pus7, Ocln, Rusc2, Nxpe2, Rbpms2, Retreg1, Cxcl11, Fbxl14, Slc12a2, Edn1, Ptpra, Trp53bp1, Nmb, Gar1, Abhd8, Nup50,
Ifi47, Dnajc1, Chst3, Arpp19, Kat2b, Siglece, Dnajc9, Vac14, Cdin1, Nipa2, Phyhd1, Ms4a6c, Tnni2, Itch, Sdcbp, Fam167b, Tmem117, Map4k3, Dock7, Pmm2, Samd9l, Atp6ap2, Slc35a3, Plcxd3, Insig1,
Nfyc, Slc16a12, Clock, Cdiptos, Atm, Fyn, Tom1, Tmem161b, Cyp8b1, Mycbp2, Crbn, Ttpa, Pex12, Hook3, Rnpc3, Zmiz2, Abhd13, Uap1l1, Amn1, Ppp1r15b, Polr1e, Cers6, Capn2, Pheta2, Tmcc1,
Glrp1, Kcnj12, Armc9, Stx4a, Fchsd1, Acly, Osbpl8, Lrrc32, P3h1, Ahcy, Amigo2, Myrf, Slc10a7, Plekha2, Lhx4, Med8, Atp6v1g2, Rps6, Kbtbd11, Alg3, Zkscan4, Ptch1, Cps1, Gstz1, Csrp1,
Soat2, Ergic1, Rbck1, Peli1, Zfp982, Ciao2b, Rac2, Ccng2, Thumpd3, Hap1, Gm17662, Setd6, Mpc1, Zfp58, Mplkip, Rpl24, Slc31a1, Stil, Snip1, Etv3, Cdca7, Il4ra, Bbs4, Palld, Plekhh1,
Sox9, Inpp4b, Scarf1, Vwf, Eif4g1, Wbp1l, Tsc2, H60b, Itsn1, Edem1, Slc35e1, Polg, Mrc2, Rps17, Zdhhc12, Gm5105, Anapc2, Xtbd1, Rgs2, Dusp28, Naa15, Zscan21, Cep135, Tpp2, Ankrd28,
Cep63, Crygn, Zfp449, Akap7, Abcb9, Phka1, Fgd3, Pnp, Meig1, Cab39, Mtg2, Zfp954, Pigk, Txnip, Srsf3, Tmem100, Man1a, Nfic, Orc5, Them6, Ap1m1, Csrp3, Jtb, Clca4b, Tmem209,
Sertad3, Cpne2, Mmp12, Prkca, Zpr1, Pth, Bsn, Slc27a4, Itgb4, Senp5, Lctl, Tmem204, Rps15, Sem1, Cep152, Ldhb, Nckap1, Pafah2, Ppt2, Nav1, Apc, Il12a, Mrpl46, Vps72, Frmd5,
Chchd1, Mcf2l, Acsm5, Nhlrc1, Sirt7, Cops8, Zfp566, Dph3, Nudt18, Fam3a, Bace2, Tcerg1, Pigx, Pcdhac2, Dennd4c, Slc75a1, Nckap1l, Ndufc1, Ca11, Zfp87, Nr1i3, Cdc14a, Nip7, Rpl36, Xab2,
E2f4, Mbd4, Lmln, Swsap1, Slc38a1, Ppm1j, Fam174a, Ubqln1, Optn, Trp53rkb, Naa35, Trim32, Ppfia3, Zfp369, Irf2, Smim8, Gnptab, Otud6b, Uba52, Ufl1, Ugt1a1, Dlgap4, Mapk9, Kdsr, Ccdc66,
Commd5, Ano6, Ppan, Pars2, Ddit4, Ubap2, Brinp3, Mast2, Supt3, Zkscan6, Rab1a, Lrrcc1, Parp14, Spcs1, Col12a1, C130050O18Rik, Cnbd2, Noc2l, Cdc6, Pole4, Rilpl1, Timm22, Fam133b, Prelid3b, Elp1,
Prim2, Nlk, Rhoa, Paip2b, Inafm2, Ctso, Gtf2h1, Ciapin1, Zmiz1, Ppp3cc, Ttc13, Capza2, Chd3, Snrk, Msrb1, Anxa5, Zfp451, Pdk1, Mex3d, Gfra4, Cox18, Rdh1, Nupr1, Ptprr, Tars1,
Prdm4, Gid8, Ankhd1, Fam3c, Zmynd8, Pacs2, Dnajc8, Tmf1, Lrrc75b, Prkcsh, Acot9, Tlr5, Aebp2, Tmbim6, Gnat2, Chaf1a, Tatdn2, Aicda, Klf16, Etv6, Mamdc4, Zbtb7c, Gzmk, Shmt1, Wif1,
Vps37b, Rchy1, H2ac13, Wdr19, Cby1, Siva1, Prkcd, Snrpa, Myh14, Ephb3, Nfx1, Nop9, Rab10, Clhc1, Arap2, Ucp2, Nod2, Prg4, Mpeg1, Abhd17a, Ube3c, Lratd2, Slc51b, Galr3, Rprm,
Khdrbs1, Ctdsp1, Zfx, Paqr7, Slc25a31, Mycbpap, Tnfrsf23, Ube2q1, H2-Q7, Lipg, Crot, Fancd2, Ugt1a6b, Hs1bp3, Tubgcp2, Nampt, Ttc17, Tkt, Ttl, Ei24, Xkr8, Nfia, Cpsf4l, Tbp, Per1,
Med19, Cypt1, Cdkn1b, Bnip3, D8Ertd738e, Ccnd2, Mitd1, Zdhhc16, Haus4, Patl1, Lonp1, Mad2l2, Tomm7, Smchd1, Maip1, Cd38, Cnn3, Slc15a3, Cd300lf, Arpc3, Rhno1, Cat, D3Ertd751e, Kif1b, Itfg1,
Ppp1r3b, Tsc22d3, Chsy1, Mib2, Tbc1d10c, Atp5po, Lmnb1, Casp7, Dio1, Tmtc4, Gsap, Pik3c2a, Chmp2b, Mmp27, Samd8, Ldlrad3, Parl, Fus, Tnpo3, Usp49, Ikzf2, Hpf1, Rbbp8, Prpf4b, Tmem120a,
Rc3h1, Tial1, Spg7, Ncstn, Cblb, Igfbp2, Rhoq, Nuak1, Gpr157, Atg14, Vamp5, Alkbh4, Pcgf1, Dyrk2, Rapgef4, Cdc20, Pdia3, Zbtb49, Klhl7, Tas1r1, Slc7a6, Runx2, Lbhd2, Svip, Pabpc4,
Aig1, Zfp541, Stk32c, H2ac25, Glyr1, H2-M3, Kbtbd7, Ruvbl1, Opn1sw, H2-T10, Rps27a, Hirip3, Uchl5, Dhx33, Rnf122, Ptdss2, Eif5, Tpm2, Bcl2a1c, Pianp, Zfp664, Nploc4, Lyst, Rbm6, Slc35d1,
Mrps23, Pex11a, Armc7, Atxn7l3b, Zfp513, Pcyox1, Ldb1, Crebrf, Zfp963, Pvr, Rcbtb1, Fchsd2, Gcfc2, Zfyve26, H2bc22, Ssr4, Prpf38a, Bcar1, Zbtb7a, Pcif1, Ift43, Cyb561, Stk10, Msr1, Mettl25,
Lrrc8d, Tor1b, Akirin2, Ptges3l, Sgsm2, Slc22a27, Bicd1, Atxn7l3, Zfp558, Mtres1, Shoc2, Dph7, Stard6, Rngtt, Ube2n, Grk6, Dmpk, Rtn4rl2, Srebf2, Lrp4, Id3, Timm50, Mrpl21, Pla2g4a, Fam25a,
Mknk2, Ell2, Orai2, Taf5l, Txnl1, Odf1, Coa6, Vegfc, Myo9a, Ssc5d, Hps5, Paip1, Med1, Dnaaf19, Zscan26, Irs2, Atp6v0a1, Uqcrc2, Fhit, Atp5mj, Syne3, Disp3, Usp46, Znfx1, Zfp786,
Napa, Pla2g12b, Obp2a, Rbm4, Zfp512, Prorp, Map2k4, Alg12, Rock1, Cnksr1, Plb1, Hrob, Pip5k1a, Zfp942, Akt1, Mpst, Pcnt, Tpcn1, Mindy4, Pds5a, Cdx1, Stxbp5l, Pacsin3, Lsm8, Timm44,
Ddx24, Otud3, Vmp1, Ncln, Coil, Trps1, Zmym4, Smn1, Ppp1ca, Atp5pf, Trim13, Tedc1, Epb41l2, Itga11, Ddx41, Polr2k, Arhgap39, Purg, Jade1, Gbp5, Pld1, Esyt2, Stt3b, Smad6, Stk17b,
Oacyl, Wdr44, Gcc1, Ldhd, Cfap97, Surf2, Ugt2b36, Glis3, Sox4, Lzts3, Cdk1, Plp2, Jmy, Irf8, Hnf4a, Nsmce4a, Dolpp1, Tab3, Ccdc38, Gck, Rab11a, Lrp6, Ppp1r16a, Adamts5, Dlg4,
Col27a1, Catsperg1, Gkap1, Lamtor1, Mrpl38, Sik1, Mfap3l, Cited2, Rpap2, Jade3, Npnt, Prdm15, Klhdc8a, Sirpd, Cd53, Itga1, Adipor1, Gpsm1, Rac1, Bmpr1a, Slc22a16, Trrap, Ak2, Nr5a2, Taf11,
Upp2, Ypel5, Zscan12, Fam117b, Alox5ap, Nxf1, Slc25a39, Tor1aip1, Zfp709, Ndufs4, Camk2b, Erlec1, Cnot3, Grip2, Ifi35, Chd2, Retreg2, Gclm, Txnrd2, Acot7, Arpc5, Mzf1, Wrnip1, Chd8, Bbs5,
Eloc, Ccdc47, Zfp282, Rubcnl, Prdm11, Pkmyt1, Cbs, Atrn, Plpp2, Mapkapk3, Gdap1, Denr, Ythdc1, Ccdc190, Eif2b1, Layn, Tuba4a, Rragc, Cox6c, Cmklr2, Cyb561d2, Hsp90b1, Rab3a, Prss16, Tomm40l,
Slc12a7, Cuedc1, Dnajb6, Rad51b, Ripply3, Sgpp1, Tspan13, Aacs, Cisd3, Cntrl, Rhog, Urm1, Fcgr2b, Rpp14, Tank, Tsga10, Trim39, Ly6d, Kmt2b, Med20, Dlgap1, Mdp1, Rab6a, Tpcn2, Med14,
Irf7, Pot1a, Rpusd2, Nrg4, Areg, Meiob, Gusb, Adam8, Farp1, Catspere2, Wdr75, E2f6, Efnb3, H2ac11, Yaf2, Coro1a, Arhgap10, Cldnd1, Ap2m1, Cdk2, Lrch3, Evi5, Dcaf11, Cd93, Rcc2,
Pgrmc2, Neil3, Uso1, Mpz, Nr0b2, Agbl3, Bmp6, Osbp2, Bcl2, Wdr18, St6gal1, Hps3, Med25, Zfp809, Dennd2c, Ube2c, Dock3, Urod, Fam227b, Amhr2, Pik3cg, Gch1, Dtx1, Ppm1k, Stx17,
Rfc3, H13, Eif2b3, Cenpu, Rilp, B4galnt3, Nudcd3, Tmem116, Ifi203, Serpina3n, Ascc3, Krt23, Pitpnm3, Clxn, Itpripl2, Nudt3, Rbfox2, Mrpl33, Utp23, Pnpla7, Fgd1, Nr1d1, Ormdl1, Fdxacb1, Pradc1,
Zc3hav1, Nsl1, Kdm8, Flad1, Wfdc17, Rap1b, Cdc73, Cnot12, Atp2b1, Acaa1b, Naip5, Defb26, 1810062G17Rik, Slc9a8, Tm9sf1, C1s1, 2810408A11Rik, Npc1, Cldn7, Tfam, Dus4l, Cables2, Efcab14, Mtg1, Vps26a,
Rbm43, Lmtk2, Myo1f, Lim2, Scube3, Vps8, Pard6g, Luzp1, Wdr5b, Ppp2r2d, Rps3, Ctsz, Rfc2, Ppih, Map3k2, Zcchc24, Atmin, Csf2ra, Abhd17b, Leng9, Ccdc25, Vma21, Bcl7c, Slc39a10, Ipo11,
Npdc1, Baat, Gstk1, Ormdl3, Cnksr3, Rabep1, Hs2st1, Ppp1r3c, Ptpn4, Ndufs1, Herc6, Engase, Nek7, B3gnt2, Lef1, Sh3kbp1, Gimap9, Acacb, Abcb4, Nectin2, Gm14548, Gdi1, Foxred1, Slc7a4, Ap1g2,
Fabp4, Prkar1a, Plekha3, Nipal1, Plekha1, Espn, Enox2, H2-T5, Ces3a, Plcb4, Ctdsp2, Syf2, Sos2, Manf, Nub1, Uros, Srsf10, Sepsecs, Pcgf3, Pigyl, Pccb, Ebag9, Smyd4, Gtf2h4, Tmem243

Transcription factor: Nfe2l2 (nuclear factor, erythroid derived 2, like 2)
